# increased adenocarcinoma incidence

Organism: Mus musculus (genes given as human orthologs)
Source: Harmonizome dataset MPO Gene-Phenotype Associations
Set type: phenotype
Association: gene-phenotype associations from phenotyping studies of knockout mice
Measurement: association by various assays depending on phenotype

higher than normal incidence of a malignant neoplasm of epithelial cells in a glandular or glandular-like pattern (Mammalian Phenotype Ontology, MP_0009308)

Genes (90):
- A4GNT (alpha-1,4-N-acetylglucosaminyltransferase)
- ACP3 (acid phosphatase 3)
- ACTB (actin beta)
- APC (APC regulator of Wnt signaling pathway)
- ATAD5 (ATPase family AAA domain containing 5)
- AURKB (aurora kinase B)
- B3GNT6 (UDP-GlcNAc:betaGal beta-1,3-N-acetylglucosaminyltransferase 6)
- BECN1 (beclin 1)
- BHLHA15 (basic helix-loop-helix family member a15)
- BIN3 (bridging integrator 3)
- BRAF (B-Raf proto-oncogene, serine/threonine kinase)
- BUB1B (BUB1 mitotic checkpoint serine/threonine kinase B)
- CDKN1B (cyclin dependent kinase inhibitor 1B)
- CDKN2B (cyclin dependent kinase inhibitor 2B)
- CDKN2C (cyclin dependent kinase inhibitor 2C)
- CTNNB1 (catenin beta 1)
- DCC (DCC netrin 1 receptor)
- DKC1 (dyskerin pseudouridine synthase 1)
- DNA2 (DNA replication helicase/nuclease 2)
- DNAI7 (dynein axonemal intermediate chain 7)
- DOK1 (docking protein 1)
- DOK2 (docking protein 2)
- DOK3 (docking protein 3)
- E2F1 (E2F transcription factor 1)
- EAF2 (ELL associated factor 2)
- FZR1 (fizzy and cell division cycle 20 related 1)
- GNAI2 (G protein subunit alpha i2)
- GON4L (gon-4 like)
- GPRC5A (G protein-coupled receptor class C group 5 member A)
- GPX7 (glutathione peroxidase 7)
- HCK (HCK proto-oncogene, Src family tyrosine kinase)
- HIC1 (HIC ZBTB transcriptional repressor 1)
- HPRT1 (hypoxanthine phosphoribosyltransferase 1)
- HRAS (HRas proto-oncogene, GTPase)
- HTATIP2 (HIV-1 Tat interactive protein 2)
- IFNG (interferon gamma)
- IL10 (interleukin 10)
- KRAS (KRas proto-oncogene, GTPase)
- LIG1 (DNA ligase 1)
- LIG4 (DNA ligase 4)
- LMO7 (LIM domain 7)
- LTBP4 (latent transforming growth factor beta binding protein 4)
- LZTS1 (leucine zipper tumor suppressor 1)
- MAD1L1 (mitotic arrest deficient 1 like 1)
- MAD2L1 (mitotic arrest deficient 2 like 1)
- MCM4 (minichromosome maintenance complex component 4)
- MDM2 (MDM2 proto-oncogene)
- MEN1 (menin 1)
- MET (MET proto-oncogene, receptor tyrosine kinase)
- MLH1 (mutL homolog 1)
- MSH2 (mutS homolog 2)
- MSH3 (mutS homolog 3)
- MSMB (microseminoprotein beta)
- MUC2 (mucin 2, oligomeric mucus/gel-forming)
- NBN (nibrin)
- NF1 (neurofibromin 1)
- NF2 (NF2, moesin-ezrin-radixin like (MERLIN) tumor suppressor)
- NUDT1 (nudix hydrolase 1)
- PLK3 (polo like kinase 3)
- PMS2 (PMS1 homolog 2, mismatch repair system component)
- POLD1 (DNA polymerase delta 1, catalytic subunit)
- POLE (DNA polymerase epsilon, catalytic subunit)
- PPARD (peroxisome proliferator activated receptor delta)
- PPP2R1A (protein phosphatase 2 scaffold subunit Aalpha)
- PRDM2 (PR/SET domain 2)
- PRDX1 (peroxiredoxin 1)
- PRF1 (perforin 1)
- PTEN (phosphatase and tensin homolog)
- RASSF1 (Ras association domain family member 1)
- RASSF5 (Ras association domain family member 5)
- RINT1 (RAD50 interactor 1)
- RNF8 (ring finger protein 8)
- ROBO1 (roundabout guidance receptor 1)
- S100A4 (S100 calcium binding protein A4)
- SCRIB (scribble planar cell polarity protein)
- SMAD3 (SMAD family member 3)
- SMG1 (SMG1 nonsense mediated mRNA decay associated PI3K related kinase)
- SMURF2 (SMAD specific E3 ubiquitin protein ligase 2)
- SPTBN1 (spectrin beta, non-erythrocytic 1)
- SRPX (sushi repeat containing protein X-linked)
- SSBP2 (single stranded DNA binding protein 2)
- TGFB1 (transforming growth factor beta 1)
- TGFBI (transforming growth factor beta induced)
- TNK1 (tyrosine kinase non receptor 1)
- TP53 (tumor protein p53)
- TP73 (tumor protein p73)
- TPX2 (TPX2 microtubule nucleation factor)
- TRIM62 (tripartite motif containing 62)
- XPA (XPA, DNA damage recognition and repair factor)
- XPC (XPC complex subunit, DNA damage recognition and repair factor)

Link: http://www.informatics.jax.org/searches/Phat.cgi?id=MP:0009308
